Organism: Homo sapiens
Source: miEAA, NPInter mature

microRNAs (8):
hsa-miR-20a-3p hsa-miR-216b-5p hsa-miR-3150a-3p hsa-miR-3175 hsa-miR-4280 hsa-miR-579-3p hsa-miR-615-3p hsa-miR-939-5p

microRNA set: DCAF12
